# 42248

Organism: Homo sapiens
Source: miEAA, NPInter mature

microRNAs (7):
- hsa-miR-486-3p
- hsa-miR-18a-3p
- hsa-miR-216a-3p
- hsa-miR-214-5p
- hsa-miR-18b-5p
- hsa-miR-4735-5p
- hsa-miR-760
